Organism: Homo sapiens
Source: Enrichr library Reactome 2022
Set type: genes taking part in a curated pathway
Resource: https://reactome.org/download-data

Genes (17):
- CYP3A4 (cytochrome P450 family 3 subfamily A member 4)
- ALOX15 (arachidonate 15-lipoxygenase)
- ALOX12 (arachidonate 12-lipoxygenase, 12S type)
- LTC4S (leukotriene C4 synthase)
- GPX4 (glutathione peroxidase 4)
- PTGS2 (prostaglandin-endoperoxide synthase 2)
- LOC107987479 (cytochrome P450 2D6)
- ALOX5 (arachidonate 5-lipoxygenase)
- EPHX2 (epoxide hydrolase 2)
- HPGD (15-hydroxyprostaglandin dehydrogenase)
- CYP2E1 (cytochrome P450 family 2 subfamily E member 1)
- LTA4H (leukotriene A4 hydrolase)
- GSTM4 (glutathione S-transferase mu 4)
- CYP1A1 (cytochrome P450 family 1 subfamily A member 1)
- CYP2C8 (cytochrome P450 family 2 subfamily C member 8)
- CYP1A2 (cytochrome P450 family 1 subfamily A member 2)
- CYP2C9 (cytochrome P450 family 2 subfamily C member 9)

Set: Biosynthesis Of DHA-derived SPMs R-HSA-9018677
